Melatonin
Homo sapiens, DSigDB

Evidence: ChEMBL activity

Targets (2):
- CYP3A4 (cytochrome P450 family 3 subfamily A member 4): Potency 19952.6 nM
- CYP1A2 (cytochrome P450 family 1 subfamily A member 2): AC50 5011.87 nM
